microRNA family: miR-10-5p
Species: Drosophila melanogaster
Database: TargetScan Fly 7.2
Method: predicted from conserved seed matches in 3' UTRs; 8mer sites are usually the strongest, then 7mer-m8 and 7mer-A1

Predicted targets whose best site is 7mer-a1 (14):
- CG7332 (uncharacterized protein)
- jim (jim)
- CG33181 (uncharacterized protein)
- GlcAT-S (Glucuronyltransferase S)
- Rim (Rab3 interacting molecule)
- Ten-a (Tenascin accessory)
- Fili (Fish-lips)
- DIP-alpha (Dpr-interacting protein alpha)
- CG43693 (uncharacterized protein)
- ect (ectodermal)
- CG13300 (uncharacterized protein)
- Mef2 (Myocyte enhancer factor 2)
- CG8915 (uncharacterized protein)
- CG11596 (uncharacterized protein)

Predicted targets whose best site is 7mer-m8 (17):
Alk brat bru3 CCKLR-17D1 CG14006 CG30158 CG45002 CG8475 Fign GluClalpha Gycbeta100B LIMK1 Lst olf413 pn Rnf146 trx

Predicted targets whose best site is 8mer (6):
lmgA CG42307 orb CG10738 mnb CG42541
